transaldolase activity
Sus scrofa, Gene Ontology annotations

Catalysis of the reaction: sedoheptulose 7-phosphate + D-glyceraldehyde 3-phosphate = D-erythrose 4-phosphate + D-fructose 6-phosphate.

Identifier: GO:0004801
Synonyms: sedoheptulose-7-phosphate:D-glyceraldehyde-3-phosphate glyceronetransferase activity
Parent terms: is a transketolase or transaldolase activity
Aspect: molecular function
Evidence codes: IBA biological aspect of ancestor; IEA electronic annotation; ISS sequence or structural similarity

Genes annotated directly (1):
- TALDO1 (transaldolase 1): enables, IEA; ISS; IBA
